Gene set: NCIH2228 LUNG TenPx17
Species: Homo sapiens
Database: Enrichr library CCLE Proteomics 2020
Set type: proteins with high abundance in a cell line or tissue by mass spectrometry
Resource: https://portals.broadinstitute.org/ccle

Genes (387):
AARS1, ABCD4, ABLIM3, ABRAXAS1, ACAD8, ACOT13, ACOT2, ACP2, ACP3, ACSF3, ACSS3, ADCK1, AGPAT5, ALDH6A1, ALDH9A1, ALG2, ALK, ALPG, ANGEL2, ANP32B, APBA3, APH1B, APLF, APOO, APOOL,
ARL2, ARL6IP4, ARSD, ASB3, ASPH, ATXN1, AUH, BAD, BCS1L, BEND5, BFAR, BLOC1S4, BLZF1, BNIP3L, BPHL, BSG, BTN2A1, C1S, CA12, CARD19, CCDC127, CCDC18, CCDC80, CCDC90B, CD74,
CDH11, CDKN1B, CDKN2D, CEP120, CHCHD3, CHGB, CISD3, CLGN, CLIC2, CLIP1, CLN3, CLPP, COL23A1, COMMD8, COQ5, COQ7, COX7A2L, CPPED1, CRACR2A, CSNK1G1, CTHRC1, CTSC, CTSL, CTSO, CXXC5,
CYP3A7, DBR1, DDO, DECR2, DEF8, DHODH, DHX58, DIABLO, DLST, DMAC2L, DMGDH, DNAH12, DNAJA3, DNAJC19, DNHD1, DNLZ, DNPEP, DNTT, DPP4, ECHDC1, ECHDC3, ECHS1, ECI1, ETV1, EVI5L,
EXOG, FA2H, FABP6, FAF2, FAHD1, FAM194C, FHIT, FLAD1, FTH1, FTL, G3BP2, GARS1, GBA1, GCLC, GFER, GFM2, GGPS1, GIMAP2, GLB1, GOT2, GRIA1, GRPEL1, GSDME, GSR, GTF2H2,
HINT2, HLA-A, HLA-C, HLA-DPA1, HLA-DQA1, HLA-DQB1, HLA-DRA, HLA-DRB1, HMGCL, HMOX2, HNRNPUL1, HSDL1, HSDL2, HSPA5, HSPA9, HTRA3, ICAM1, IDUA, IFI16, IGF2R, IGFBP1, IGSF9, IL27RA, IMMT, ISCA2,
ISCU, ITGA10, ITGB2, ITGB3, ITPKA, ITPKB, JSRP1, JUND, KGD4, KIRREL1, KLHDC10, KLHDC7B, KLHL18, KNDC1, KYNU, L3HYPDH, LACTB, LAMP1, LAMP2, LAMTOR3, LONP1, LRMDA, LYPLAL1, LYRM1, LYRM2,
LYRM9, MAEL, MAK16, MAN2B2, MAP1LC3B2, MAP2K7, MASP2, MCCC1, MCCC2, MCUR1, ME3, MECP2, MGAT4B, MICOS10, MICOS13, MLH3, MLYCD, MMAA, MMAB, MORC4, MPC1, MRPL1, MRPL17, MRPL23, MRPL28,
MRPL32, MRPL38, MRPL45, MRPL46, MRPL58, MRRF, MTERF1, MTHFS, MTIF2, MTIF3, MTO1, MTRES1, MTRF1, MTX2, MTX3, MUC19, MUC4, MYZAP, MZT2A, NAGPA, NAMPT, NDUFA12, NDUFAB1, NDUFAF2, NDUFB3,
NDUFS1, NDUFV1, NDUFV3, NFIC, NHEJ1, NIBAN1, NIF3L1, NIPSNAP2, NLN, NLRX1, NMRAL1, NPAS2, NPC1L1, NT5E, NTPCR, NUDT6, OCIAD1, OCIAD2, ODAD2, OGDH, OGDHL, OMA1, OSGEP, OSTM1, OXLD1,
P2RX4, PAMR1, PAX3, PCBD2, PCCA, PCCB, PCK2, PCSK6, PCYT1A, PCYT1B, PDCD1LG2, PDF, PDP1, PDPR, PHB1, PHB2, PIK3R6, PIP4P1, PIP5K1C, PLIN2, PLK4, PLXNB3, PMS2, POLL, PPP1R18,
PRDX3, PRDX5, PSMB8, PSMB9, PTGR3, PTRH2, PUS1, PYCR2, PYGM, RAB11FIP3, RAP2B, RARS2, RBM48, RECK, RELB, RETREG2, RFK, RHBDD1, RHBDF2, RMDN2, RMND1, RNF135, RPL26L1, RPP21, RSAD1,
RUFY1, RXYLT1, SCARB2, SCLY, SDHB, SEL1L, SEMA4G, SERPINA1, SERPINA2, SETBP1, SFXN1, SFXN3, SGSH, SGSM2, SH3TC1, SHC1, SHFL, SHROOM4, SIRT3, SIRT5, SLC25A46, SLC30A5, SLC30A6, SLC34A2, SLC38A4,
SLC43A1, SLFN11, SLFN13, SLFN5, SMIM20, SNAP47, SOD2, SQSTM1, SRFBP1, SRSF8, SSBP1, STING1, TAPBPL, TBC1D20, TENT5C, TET2, TGFA, THUMPD1, THYN1, TICAM2, TIMM10, TIMM10B, TIMM22, TIMM29, TIMM9,
TK2, TMBIM6, TMEM184C, TMEM192, TMEM94, TOR1A, TOR1AIP1, TPRKB, TRAP1, TRAPPC12, TRMT2B, TRMT5, TRUB2, TSC1, TSPAN7, TUBG2, TUBGCP5, TUBGCP6, TUFM, TXNRD1, TYMP, UIMC1, VDAC1, VDAC2, VDAC3,
WASH6P, WDR53, WDR55, XAGE1A, ZC3H6, ZEB1, ZFPL1, ZFTRAF1, ZMIZ2, ZNF28, ZNF33A, ZNF410
